Organism: Homo sapiens
Source: Enrichr library Rare Diseases GeneRIF Gene Lists
Set type: genes associated with a disease
Resource: https://www.ncbi.nlm.nih.gov/gene/about-generif

Genes (10):
PHKA1, CPT2, PPARGC1A, ACE, NFE2L2, MSTN, PYGM, SLC2A4, ACTN3, AMPD1

Gene set: Glycogen storage disease type 5
